GO term: S100A9 complex
Species: Bos taurus
Database: Gene Ontology annotations
Description: A protein complex composed of a S100A9 dimer and capable of binding to toll-like receptor 4 (TLR4) and the receptor for advanced glycation end products (RAGE) initiating signal transduction through NF-kappa-B pathways. Transports arachidonic acid between the cytosol and the NADPH oxidase complex at the plasma membrane in neutrophils as part of an inflammatory signal cascade leading to an oxidative burst. Complexes with microtubules to increase cell motility.
Identifier: GO:1990662
Synonyms: S100A9 homodimer
Parent terms: is a transmembrane transporter complex
Aspect: cellular component
Evidence codes: IEA electronic annotation

Genes annotated directly (1):
- S100A9 (S100 calcium binding protein A9): part of, IEA
